Organism: Homo sapiens
Source: Harmonizome dataset GeneSigDB Published Gene Signatures
Set type: PubMedID
Association: gene-PubMedID associations by PubMedID of publication reporting gene signature
Measurement: association by data aggregation

Genes (9):
- PTHLH (parathyroid hormone like hormone)
- GH1 (growth hormone 1)
- GABRP (gamma-aminobutyric acid type A receptor subunit pi)
- PDGFRB (platelet derived growth factor receptor beta)
- PTN (pleiotrophin)
- BMP2 (bone morphogenetic protein 2)
- FGF1 (fibroblast growth factor 1)
- IGF1 (insulin like growth factor 1)
- GRIA2 (glutamate ionotropic receptor AMPA type subunit 2)

Gene list: 15588851-Table2
Study: PMID:15588851
Link: http://genesigdb.org/genesigdb/signaturedetail.jsp?signatureId=15588851-Table2
